insulin receptor binding
Macaca mulatta, Gene Ontology annotations

Binding to an insulin receptor.

Identifier: GO:0005158
Parent terms: is a signaling receptor binding
Aspect: molecular function
Evidence codes: IBA biological aspect of ancestor; IEA electronic annotation

Genes annotated directly (2):
- INS (insulin): enables, IBA; IEA
- GRB10 (growth factor receptor bound protein 10): enables, IBA; IEA

Genes annotated directly: enables, IEA (16):
IGF1R, CCDC88A, PTPN11, ENPP1, SNX2, IGF1, IRS2, SHC1, PIK3R1, IGF2, LMBRD1, IRS1, SNX4, SNX1, IRS4, SORBS1
